microRNA set: AIMP1
Species: Homo sapiens
Database: miEAA, miRTarBase mature

microRNAs (16):
- hsa-miR-101-5p
- hsa-miR-142-5p
- hsa-miR-155-5p
- hsa-miR-16-5p
- hsa-miR-186-5p
- hsa-miR-223-5p
- hsa-miR-3133
- hsa-miR-320a-3p
- hsa-miR-320b
- hsa-miR-320c
- hsa-miR-320d
- hsa-miR-340-5p
- hsa-miR-4429
- hsa-miR-511-3p
- hsa-miR-5590-3p
- hsa-miR-568
